Organism: Homo sapiens
Source: Enrichr library Rare Diseases AutoRIF Gene Lists
Set type: genes associated with a disease
Resource: https://amp.pharm.mssm.edu/geneshot/

Genes (272):
ABCG2, ACCS, ACR, ACSM1, ACTA2, AGA, AHR, AKT1, AKT2, AKT3, ALDH1A1, ALK, AMH, APC, APOD, AREG, ARID1A, ATF3, AXIN1, AXIN2, BAD, BCL10, BCL2, BCR, BMI1,
BMP4, BNIP3, BNIP3L, BOLL, BRAF, BRCA1, BRCA2, BRINP1, C2, C3, C5, CALY, CAPN9, CAV1, CCN1, CCN2, CCN6, CCND1, CCND2, CCND3, CCNE1, CD1A, CD24, CD274, CD34,
CD44, CD68, CD99, CDH1, CDH11, CDK4, CDKN2A, CDKN2B, CEACAM5, CHFR, CHIA, CISH, CKAP4, CLDN1, CLDN3, CLDN4, CLDN7, COL10A1, CPD, CPE, CTNNB1, DAO, DAP, DAPK2, DCN,
DDR1, DMP1, EFS, EGF, EGFR, EMD, EP300, EPCAM, EPHA5, EPHA7, ERBB2, ERBB4, ESRP1, EZH2, F2, FAP, FAT1, FBXW7, FES, FGF2, FGFR1, FGFR2, FLI1, FLT3, FOSL1,
FOXA1, FOXC1, FOXC2, FOXL2, GAA, GALR1, GAN, GATA3, GEM, GEMIN2, GFAP, GHRH, GNAQ, GNAS, GNE, GPI, GSC, HAS2, HCK, HMGA2, HMGB1, HNF1A, HP, HRAS, HS3ST2,
HSPB1, ID1, ID3, ID4, IDO1, IGF1R, IGF2BP2, IMP3, INHA, KDM6A, KEAP1, KIT, KRAS, KRT10, KRT14, KRT5, KRT6A, KRT6B, KRT6C, LAMC2, LANCL2, LGR4, LGR5, LGR6, LLGL1,
MAK, MAP2K1, MAP2K4, MCAM, MCC, MDM2, MED12, MED20, MGA, MIA, MIB1, MKI67, MLH1, MMP13, MMP15, MMP17, MMP3, MMP9, MMUT, MSC, MSH6, MTDH, MTOR, MUC1, MUC2,
MUC5AC, MUC6, MVD, MYC, NAB2, NEU3, NF1, NF2, NGFR, NMS, NODAL, NRAS, OSCAR, PCNA, PDGFRA, PGP, PGR, PI3, PIK3CA, PIK3R1, PIP, PLAT, PLK1, POLE, POLR1F,
POR, PRC1, PRL, PRRX2, PTEN, PTGS2, PTS, PYGM, RAN, RB1, REN, RSPO1, RSPO2, RSPO3, RSPO4, RUNX1, RUNX2, RUNX3, S100A2, SEC61G, SEZ6L, SF3B1, SFN, SGCE, SLC4A3,
SLN, SMAD4, SNAI1, SNRPN, SOX10, SOX9, SPARC, SPOCK1, SPRED1, SRC, SRI, SRSF2, SRY, STAR, STAT3, STAT6, STK11, TAFAZZIN, TAT, TBP, TCF3, TCF7, TERT, TFAP2B, TGFB1,
TGFB2, THBS1, TJP1, TNN, TOP2A, TP53, TP63, TPM3, TTPA, U2AF1, UCHL1, VDR, VEGFA, VIM, WNT1, WNT10A, WNT3A, WWTR1, YAP1, YWHAZ, ZEB1, ZEB2

Gene list: Metaplastic carcinoma of the breast
